# glutamyl-tRNA aminoacylation (GO:0006424)

Organism: Homo sapiens
Source: miEAA, GO Annotations indirect mature

microRNAs (8):
hsa-miR-218-5p, hsa-miR-320a-3p, hsa-miR-16-5p, hsa-miR-17-5p, hsa-miR-92b-3p, hsa-miR-32-5p, hsa-miR-92a-3p, hsa-miR-331-3p
